GO term: uridylyltransferase activity
Species: Schizosaccharomyces pombe
Database: Gene Ontology annotations
Description: Catalysis of the transfer of an uridylyl group to an acceptor.
Identifier: GO:0070569
Synonyms: uridyl transferase activity; uridyltransferase activity
Parent terms: is a nucleotidyltransferase activity
Child terms with annotated genes: UDP-N-acetylglucosamine diphosphorylase activity (1); UDP-glucose:hexose-1-phosphate uridylyltransferase activity (1); RNA uridylyltransferase activity (4); UTP-monosaccharide-1-phosphate uridylyltransferase activity (1)
Aspect: molecular function
Evidence codes: IEA electronic annotation

Genes annotated directly (3):
- fyu1 (UTP-glucose-1-phosphate uridylyltransferase): enables, IEA
- uap1 (UDP-N-acetylglucosamine diphosphorylase Uap1/Qri1(predicted)): enables, IEA
- ugp1 (UTP-glucose-1-phosphate uridylyltransferase): enables, IEA

Further genes annotated to more specific terms (5):
cid1, cid11, cid13, cid16, gal7
